Structure: ADFL
Species: Pristionchus pacificus
Database: WormBase anatomy annotations
Description: Amphid neuron, prob. chemosensory
Identifier: WBbt:0004003
Parent terms: is a lateral ganglion left neuron; is a ADF; is a head neuron; is a embryonic cell; part of amphid left sensillum

Genes expressed here (1):
- Ppa-tph-1: WBPaper00053031
